CTD Gene-Disease Associations
Organism: Homo sapiens
Source: Harmonizome
Disease-gene interactions from manually curated literature

## Thanatophoric dysplasia, type 2
). (Orphanet Rare Disease Ontology, Orphanet_93274)
Genes: FGFR3

## ARTHROGRYPOSIS, CONGENITAL, LOWER LIMB, X-LINKED
Genes: AMCX5

## PARKINSON DISEASE 8, AUTOSOMAL DOMINANT
Genes: LRRK2

## Hypophosphatemic Rickets, Autosomal Recessive, 1
Genes: DMP1

## Familial Cold Autoinflammatory Syndrome 2
Genes: NLRP12

## Epidermolysis bullosa with pyloric atresia
Genes: ITGA6, ITGB4

## Cataract, Congenital Zonular, with Sutural Opacities
Genes: CRYBA1

## Congenital anosmia
Genes: ANIC

## Distal myopathy, Nonaka type
A myositis that is characterized by slowly progressive weakness and wasting of both distal and proximal muscles, most apparent in the muscles of the arms and legs that can occur in a sporadic or hereditary forms. (Human Disease Ontology, DOID_3429)
Genes: GNE

## HYPERURICEMIC NEPHROPATHY, FAMILIAL JUVENILE, 1
Genes: UMOD

## Macular Degeneration, Age-Related, 11
Genes: CST3

## Waardenburg Syndrome
An autosomal disease characterized by varying degrees of deafness, minor defects in structures arising from the neural crest and pigmentation anomalies of the hair, the skin and/or the iris of both eyes. (Human Disease Ontology, DOID_9258)
Genes: PAX3

## Cataract, Congenital Nuclear, Autosomal Recessive 3
Genes: CRYBB1

## Deafness, Congenital, with Inner Ear Agenesis, Microtia, and Microdontia
Genes: FGF3

## Deafness, Autosomal Recessive 26
Genes: GAB1

## HETEROTAXY, VISCERAL, 2, AUTOSOMAL
Genes: CFC1

## Neonatal-onset citrullinemia type 2
Genes: SLC25A13

## Martin-Probst Deafness-Mental Retardation Syndrome
Genes: RAB40AL

## Muscular Dystrophy, Congenital, Due To Integrin Alpha-7 Deficiency
Genes: ITGA7

## Pontocerebellar Hypoplasia Type 1
Pontocerebellar hypoplasia type 1 (PCH1), also known as Norman's disease, is a clinically and genetically heterogeneous group of autosomal recessive disorders with a prenatal onset characterized by diffuse muscular atrophy secondary to pontocerebellar hypoplasia and spinal cord anterior horn cell degeneration resulting in early death. (Orphanet Rare Disease Ontology, Orphanet_2254)
Genes: EXOSC3, VRK1

## Lactase Deficiency, Congenital
Genes: LCT

## Orofacial Cleft 10
Genes: SUMO1

## Thyroid Carcinoma, Anaplastic
Genes: SOD2

## Aortic Rupture
Genes: ATP7A, FBN1, MMP9, MMP2, VKORC1

## Deafness, Autosomal Dominant 48
Genes: MYO1A

## Fg Syndrome 5
Genes: FGS5

## Hyperparathyroidism 3
Genes: HRPT3

## Adenylate Kinase Deficiency, Hemolytic Anemia Due To
Genes: AK1

## Cardiac Output, High
Genes: NPPB, REN

## MASS syndrome
Genes: FBN1

